ML016
Homo sapiens, Probes & Drugs

Targets (19):
- ALOX15 (arachidonate 15-lipoxygenase): biochemical pActivity 5.6
- FBXO3 (F-box protein 3): biochemical pActivity 4.7
- FFP: biochemical pActivity 5.2
- FTL (ferritin light chain): biochemical pActivity 4.5
- GAA (alpha glucosidase): biochemical pActivity 4.55
- HPGD (15-hydroxyprostaglandin dehydrogenase): biochemical pActivity 5.5
- HSD17B10 (hydroxysteroid 17-beta dehydrogenase 10): biochemical pActivity 5.6
- HTT (huntingtin): biochemical pActivity 4.7
- KDM4E (lysine demethylase 4E): biochemical pActivity 4.8
- LEF: biochemical pActivity 4.8
- LMNA (lamin A/C): biochemical pActivity 4.45
- MAPK1 (mitogen-activated protein kinase 1): biochemical pActivity 4.6
- MAPT (microtubule associated protein tau): biochemical pActivity 4.82
- PHKA2 (phosphorylase kinase regulatory subunit alpha 2): biochemical pActivity 4.95
- PKM (pyruvate kinase M1/2): biochemical pActivity 5.4
- POLB (DNA polymerase beta): biochemical pActivity 4.35
- RORC (RAR related orphan receptor C): biochemical pActivity 4.62
- TGR: biochemical pActivity 5.6
- TP53 (tumor protein p53): biochemical pActivity 4.7
